Cml1
Mus musculus, miEAA, NPInter precursor

microRNAs (11):
mmu-mir-200b, mmu-mir-224, mmu-mir-23a, mmu-mir-23b, mmu-mir-27a, mmu-mir-27b, mmu-mir-302a, mmu-mir-34a, mmu-mir-374b, mmu-mir-421, mmu-mir-494
